# actin filament

Organism: Xenopus laevis
Source: Gene Ontology annotations
Aspect: cellular component
Evidence codes: IDA direct assay; IEA electronic annotation; ISS sequence or structural similarity

A filamentous structure formed of a two-stranded helical polymer of the protein actin and associated proteins. Actin filaments are a major component of the contractile apparatus of skeletal muscle and the microfilaments of the cytoskeleton of eukaryotic cells. The filaments, comprising polymerized globular actin molecules, appear as flexible structures with a diameter of 5-9 nm. They are organized into a variety of linear bundles, two-dimensional networks, and three dimensional gels. In the cytoskeleton they are most highly concentrated in the cortex of the cell just beneath the plasma membrane.

Genes annotated directly (3):
- fmn1.L (formin 1 L homeolog): located in, IEA
- wdr1.L (WD repeat domain 1 L homeolog): located in, IDA PMID:12055192
- wdr1.S (WD repeat domain 1 S homeolog): located in, ISS

Identifier: GO:0005884
Synonyms: microfilament
Parent terms: is a polymeric cytoskeletal fiber; part of actin cytoskeleton
